Congenital foot contraction deformities
Homo sapiens, Human Phenotype Ontology gene annotations

Identifier: HP:0005853
Parent terms: is a Congenital contracture

Genes with this phenotype in their diseases (1):
- BICD2 (BICD cargo adaptor 2): BICD2-related autosomal dominant childhood-onset proximal spinal muscular atrophy (ORPHA:363454, frequent)
